decreased thymocyte number
Mus musculus (genes given as human orthologs), Harmonizome dataset MPO Gene-Phenotype Associations

fewer than expected number of immature T cells located in the thymus (Mammalian Phenotype Ontology, MP_0000715)

Link: http://www.informatics.jax.org/searches/Phat.cgi?id=MP:0000715
Set type: phenotype
Association: gene-phenotype associations from phenotyping studies of knockout mice
Measurement: association by various assays depending on phenotype

Genes (108):
ABL1, APEX2, ATM, BCL10, BCL11A, BCL2, BRAF, CACYBP, CASP3, CCR9, CD247, CD3G, CD5L, CD8B, CDK6, COL10A1, COMMD3-BMI1, CORO1A, CREBBP, CRIP3, CUX1, DCLRE1C, DMTF1, DNMT3B, E2F4,
ELK4, EP300, ESR1, ETS1, FLI1, FOS, FOXN1, FOXP3, FYB1, GABPA, GATA3, GFI1, GRAP2, HAX1, ID3, IKZF1, IL2RG, IL6ST, IL7, IL7R, ING1, INPP5D, JAK1, JAK3, KIFAP3,
KIT, KITLG, KLF13, KMT2E, LAIR1, LAT, LCK, LCP2, LIG4, MAML1, MCM4, MDM2, MSI2, MTOR, MYB, NCAPH2, NFKBIA, NHEJ1, NLK, NOTCH1, NOTCH3, PATZ1, PAX1, PCGF2, PIK3CG,
PRKCH, PRKCQ, PRKDC, PTCRA, PTPN2, PTPRC, RAG2, RASGRP1, RASSF5, RIPK1, RNF8, RUNX1, RUNX2, SATB1, SERPINI2, SOCS1, SPI1, STAT3, STAT5B, SYK, TACC3, TCF12, THEMIS, TRAF2, TRAF3,
TWSG1, VAV1, WIPF1, WNT1, WNT4, XRCC6, ZBTB1, ZEB1
